# 1-acylglycerophosphoserine O-acyltransferase activity

Organism: Xenopus tropicalis
Source: Gene Ontology annotations
Aspect: molecular function
Evidence codes: IEA electronic annotation

Catalysis of the reaction:a 1-acyl-sn-glycero-3-phospho-L-serine + an acyl-CoA = a 1,2-diacyl-sn-glycero-3-phospho-L-serine + CoA.

Genes annotated directly (1):
- lpcat4 (lysophosphatidylcholine acyltransferase 4): enables, IEA

Identifier: GO:0106263
Parent terms: is a acyltransferase activity, transferring groups other than amino-acyl groups
